# Vision Disorders

Organism: Homo sapiens
Source: DisGeNET, all sources
Class: Finding

Score 0.3 or more (6):
ATXN7, TTPA, CLN6, TSEN34, TSEN2, TSEN54

UMLS: C0042790
